# AMPA glutamate receptor complex

Organism: Rattus norvegicus
Source: Gene Ontology annotations
Aspect: cellular component
Evidence codes: IBA biological aspect of ancestor; IDA direct assay; IEA electronic annotation; IPI physical interaction; ISO sequence orthology; ISS sequence or structural similarity

An assembly of four or five subunits which form a structure with an extracellular N-terminus and a large loop that together form the ligand binding domain. The C-terminus is intracellular. The ionotropic glutamate receptor complex itself acts as a ligand gated ion channel; on binding glutamate, charged ions pass through a channel in the center of the receptor complex. The AMPA receptors mediate fast synaptic transmission in the CNS and are composed of subunits GluR1-4, products from separate genes. These subunits have an extracellular N-terminus and an intracellular C-terminus.

Genes annotated directly (21):
- Gria4 (glutamate ionotropic receptor AMPA type subunit 4): part of, IDA PMID:19265014; IBA; IEA; ISO
- Cacng2 (calcium voltage-gated channel auxiliary subunit gamma 2): part of, IDA PMID:19265014; IBA; IEA; ISO
- Gria1 (glutamate ionotropic receptor AMPA type subunit 1): part of, IDA PMID:19265014; IPI PMID:30872532; IBA; IEA; 1 more
- Vwc2l (von Willebrand factor C domain containing 2 like): part of, IBA; IEA; ISO
- Cnih2 (cornichon family AMPA receptor auxiliary protein 2): part of, IDA PMID:19265014
- Dlg4 (discs large MAGUK scaffold protein 4): part of, ISS; ISO
- Cacng7 (calcium voltage-gated channel auxiliary subunit gamma 7): part of, IDA PMID:19265014; IBA; IEA
- Cacng5 (calcium voltage-gated channel auxiliary subunit gamma 5): part of, IDA PMID:19265014; IBA; IEA
- Cacng8 (calcium voltage-gated channel auxiliary subunit gamma 8): part of, IDA PMID:19265014; IBA; IEA
- Cacng3 (calcium voltage-gated channel auxiliary subunit gamma 3): part of, IDA PMID:19265014; IBA; IEA; ISO
- Grid1 (glutamate ionotropic receptor delta type subunit 1): part of, IBA
- Olfm3 (olfactomedin 3): part of, IEA; ISO
- Grid2 (glutamate ionotropic receptor delta type subunit 2): part of, IBA
- Abhd6 (abhydrolase domain containing 6, acylglycerol lipase): part of, IBA; ISO
- Cnih3 (cornichon family AMPA receptor auxiliary protein 3): part of, IDA PMID:19265014
- Gria3 (glutamate ionotropic receptor AMPA type subunit 3): part of, IDA PMID:19265014; IBA; IEA; ISO
- Gria2 (glutamate ionotropic receptor AMPA type subunit 2): part of, IDA PMID:19265014; IDA PMID:19946266; IPI PMID:30872532; IBA; 2 more
- Vwc2 (von Willebrand factor C domain containing 2): part of, IBA; ISO
- Shisa6 (shisa family member 6): part of, IBA; IEA; ISO
- Cacng4 (calcium voltage-gated channel auxiliary subunit gamma 4): part of, IDA PMID:19265014; IBA; IEA; ISO
- Shisa9 (shisa family member 9): part of, IBA; IEA; ISO

Genes annotated directly: part of, ISO (9):
Dlg3, Nrn1, Lrrtm4, Olfm2, Olfm1, Sacm1l, Porcn, Cpt1c, Abhd12

Shown not to apply (1):
- Shisa7 (shisa family member 7): part of, ISO

Identifier: GO:0032281
Synonyms: alpha-amino-3-hydroxy-5-methyl-4-isoxazolepropionic acid selective glutamate receptor complex; AMPA-selective glutamate receptor complex
Parent terms: is a ionotropic glutamate receptor complex
